Gene-disease associations from all sources, text mining included, DisGeNET
Organism: Homo sapiens

MYOPATHY, TUBULAR AGGREGATE, 1: STIM1, ORAI1, CASQ1
MYOPATHY, TUBULAR AGGREGATE, 2: ORAI1
MYOPATHY, VACUOLAR, WITH CASQ1 AGGREGATES: CASQ1
MYOPATHY, X-LINKED, WITH POSTURAL MUSCLE ATROPHY (disorder): FHL1
MYOPIA 1, X-LINKED: TEX28, OPN1MW, MYP1, PHEX
MYOPIA 2 (disorder): MYP2, LPIN2, LAMA1
MYOPIA 21, AUTOSOMAL DOMINANT: ZNF644
MYOPIA 22, AUTOSOMAL DOMINANT: PRIMPOL
MYOPIA 23, AUTOSOMAL RECESSIVE: LRPAP1
MYOPIA 24, AUTOSOMAL DOMINANT: SLC39A5
MYOPIA 25, AUTOSOMAL DOMINANT: P4HA2
MYOPIA 26, X-LINKED, FEMALE-LIMITED: ARR3
MYOPIA 3 (disorder): FMOD, LUM
MYOPIA 6 (disorder): SCO2, NCAPH2, RAB8A
MYOPIA, HIGH, WITH CATARACT AND VITREORETINAL DEGENERATION: P3H2
MYOTONIA CONGENITA, ATYPICAL, ACETAZOLAMIDE-RESPONSIVE: SCN4A
MYOTONIC DYSTROPHY-LIKE MYOPATHY: TRNA
MYXOMATOUS MITRAL VALVE PROLAPSE 1: COL3A1, MMP2
Macerated skin (finding): SERPINB7
Maceration: SERPINB7
Machado-Joseph Disease Type I: ATXN3
Machado-Joseph Disease Type II: ATXN3
Machado-Joseph Disease Type III: ATXN3
Machado-Joseph Disease Type IV: ATXN3
Macrocephaly with Multiple Epiphyseal Dysplasia and Distinctive Facies: KIF7
Macrocephaly, Alopecia, Cutis Laxa, and Scoliosis: RIN2, FBLN5
Macrocephaly, benign familial: HEPACAM
Macrocytic dyserythropoietic anemia: CDAN1, ALAS2
Macrocytosis, Familial: ETV6
Macrodactylia of fingers: PIK3CA
Macrodactyly of toe: PIK3CA
Macrognathia: NBPF9, NBPF8
Macroorchidism, postpubertal: CYP19A1, FMR1
Macrophage Colony Stimulating Factor Measurement: EPHA8, CSMD1, LINC01994
Macrophagic myofasciitis: SMUG1, HLA-DRB1
Macrophagic myofascitis: SMUG1
Macroprolactinemia: PRL
Macrosaccadic oscillations: VPS13D
Macrosomia obesity macrocephaly ocular abnormalities: LINC00237
Macrothrombocytopenia, Autosomal Dominant, Tubb1-Related: TUBB1
